Hemangiopericytic Meningioma
Homo sapiens, DisGeNET, all sources

UMLS: C0334610
Class: Neoplastic Process

Score 0.3 or more (12):
AKT1 ALAD CST3 CSTB CTSL HES1 NF2 PGR PTEN SMO MLLT10 BAP1
